Disease: pontocerebellar hypoplasia, type 15
Species: Homo sapiens
Database: GenCC gene-disease validity submissions
Identifier: MONDO:0030259

Genes (1):
- CDC40 (cell division cycle 40): limited (unknown, Labcorp Genetics (formerly Invitae)) PMID:33220177; limited (autosomal recessive, G2P) PMID:33220177
